Organism: Homo sapiens
Source: Harmonizome dataset TISSUES Text-mining Tissue Protein Expression Evidence Scores
Set type: tissue
Association: protein-tissue associations from automated text-mining of biomedical literature
Measurement: association by text-mining

Genes (646):
BPIFA1, CFTR, CNGA2, TMTC1, CNGA4, ASCL1, CNGB1, ADCY2, ANO2, GAP43, BPI, RIC8B, CYP2A13, GNRH1, EBF1, SLC22A20P, MUC5B, CYP2A6, NEUROG1, BPIFA2, CALM2, CALM3, CALM1, ADCY3, BPIFB4,
BPIFB3, UGT2A1, ZNF423, GUCY2D, CNGA3, KIRREL2, GCDH, GNGT2, ROBO2, ANOS1, CALB2, ICAM1, LBP, NGF, TH, OLFM2, TAAR2, NCAM1, NGFR, PCNA, TRAPPC5, TSLP, TRPM5, PDE1C, CYP2B6,
OR6Y1, ENO2, NES, OR1D2, LHX2, FEZF1, BDNF, UMODL1, KIF22, BEX2, OR2H1, GRK3, ZNF521, BEX1, SEMA3A, SIX1, GLB1, TAAR5, CFAP57, RTP2, GDF11, IGSF8, HES5, LGALS4, NCALD,
TAAR1, DLX5, S100A5, PAX6, NSUN4, NSUN3, OR3A1, VN1R1, NSUN6, NRP2, NEUROD1, CXCL8, TJP1, EBF3, OCLN, DRC2, CEP290, CLCA4, LRRC3B, NRP1, BBS4, TAC1, NSUN7, NPY, CALB1,
IL1B, DRAXIN, CSF2, DNAI1, APLP2, FGFR1, BEST2, MARVELD2, NTF3, CLCA1, CLCA2, FOXG1, MECP2, GSTA3, GSTA2, GSTA4, GSTA1, OR2W3, HPGDS, EMX1, NXNL2, PLCXD3, SEC11A, EBF2, DEFB4A,
OR51E2, SUCLG2, SLC35A2, SEMA3F, CYP2E1, SMAD1, FN1, TLR3, GFAP, RNASE3, TNF, POR, EPHA5, CLDN1, P2RY2, BPIFB1, MAP1B, HMOX2, ELANE, TRPV3, AMER3, CLDN7, CAPS, ATF5, SYP,
B3GNT1, EMX2, AGAP2, OR4N4, ALPP, FGF2, SCGB1C1, TAAR6, NPS, SERPINE2, NMNAT2, CNGA1, TAX1BP1, SLC24A1, RAP1GAP2, NFIC, NFIX, IVNS1ABP, BPIFB2, EBF4, USP12, PCDH11Y, GNRHR, CASP3, MNX1,
CYP1A2, KIRREL3, EFNA3, B3GAT2, GUCY1A2, MMD, LGALS1, GUCY1B2, SAMD4B, GNA15, ATP6V1E1, RIPPLY3, PLCB2, SCGB1A1, CDH2, PCDH11X, FOS, GNA11, DNAH5, NFIA, MCM8, ANO1, FEZF2, B9D2, PROKR2,
LMLN, GUCY2F, GPR27, H2BC21, KLF7, NDUFA9, HRH1, TGFB1, DYNC2LI1, HES6, RPS6KA1, EML5, REG3G, AQP5, CST1, UBXN1, OTX2, NPR1, DSCAM, CYP2S1, SLC22A8, DNAAF11, DNAH8, CD79A, KRT14,
IARS1, AREG, ERMN, TRPV1, TRPA1, SQOR, INSM1, DECR1, PRNP, CHD7, SLC22A9, NOTCH1, PDE1A, GUCY2C, GNAT3, CDC37L1, NDUFB11, CREB1, UGT1A7, SCARB2, MEGF11, NXNL1, KCNT2, UGT1A10, UGT1A8,
UGT1A5, PCDH10, UGT1A4, CYP2F1, STOM, HSPA4, CALCA, RTP1, SIX4, UGT1A9, EGFR, EYA2, CD36, SLC15A4, BPIFC, C2CD4B, MAPT, CA11, INS, ATP6V1B2, GNRHR2, SIAH2, IFT140, SCNN1A, IFT52,
CST4, DRC4, ZNF195, MYO7A, LCMT2, PCDH20, ABI3BP, PRDX6, SPRR1B, FOXJ1, MSX1, CRMP1, MXD4, CETN2, GRM1, PIK3CB, SORD, ADH5, CYP1A1, NSUN5, RGS3, TLR2, ABLIM1, RIGI, IGSF9,
ULBP3, TNC, SCARB1, TTC8, CLC, CDH1, DNTT, NRTN, UGT1A1, ADAM21, GDNF, PDE4A, PLXDC2, SUCLG1, CETN3, KRTDAP, SCN9A, RTN4RL1, NEUROG2, B3GAT1, DSCAML1, OR51E1, TSHZ1, NPAT, GJD2,
KDM1A, PCDH19, S100A7, STAM2, APOE, ALDH1A3, P2RX1, OR1J2, CNTN2, NFIB, DEFB103A, GJA1, P2RX3, TST, IRF7, TUBA1A, SULT1C2, RPGR, LCN1, F2RL1, HMCN1, ACTB, NEFM, DMKN, CYP4B1,
ATP6V1A, CNTF, SLPI, MYBL1, CXCL2, EFEMP1, HSF4, UGT1A3, SCNN1G, KRT77, BMP2, PACS1, GNAO1, ACTG1, MAP2, CNTLN, CDH15, PPAN-P2RY11, PSPN, P2RY11, MECOM, APLP1, OAS1, GUCY1A1, FGF8,
TRPV4, MAB21L1, ADCY8, RYK, NOCT, HSPA8, GNRH2, MYCBP2, STATH, KLF10, RASGRP4, SALL3, DDX19B, LFNG, USH2A, ARRB2, DPYSL5, RHO, FZD7, NOTCH2NLA, GPR162, EGLN2, CLDN4, RFC1, NOTCH2,
CXCL10, NPPC, CAPZA1, SARM1, DEFB103B, KRT18, TESC, FGF1, PPIG, KRT15, MUC2, DACH2, SRSF10, NRCAM, TRIM33, CA2, OLFML3, DNAH9, MMP9, PTPRZ1, ARL3, IFT57, NAV2, SIM2, ATP5MC3,
ERBB4, SLC26A8, SPA17, CYP2J2, EFNA5, BTG4, TET3, LAMB2, GJB4, AQP3, LTF, OCM2, AQP4, PCNT, GUCY1B1, CITED2, CDH10, REEP1, CDKN2D, FOXA1, KNG1, OCM, AMER1, SLC24A4, TLR4,
KIF14, GOPC, ELK4, SLC22A10, NPC1, KRT10, SLC17A6, CAMP, IL17C, SIX5, UNCX, IL5, NOD1, NOTCH3, ACHE, DCX, TAS1R2, DES, NSUN2, NOP2, PRSS8, KIFAP3, IL1RAPL1, CMIP, TRPM8,
ADCY4, FPR2, ALPG, TERT, CROCC, ALPL, COLQ, RBFOX3, CDH4, CETN1, TSGA10, MUC16, SMPD1, CYP26B1, CNTN4, ADAM2, ADCY7, ARL2, CD68, UGT3A1, FST, AQR, SCNN1B, ACTL6A, UGT1A6,
PDE6C, LGR5, OTX1, RTN4RL2, PDCD1LG2, IGF1, GTF2IRD1, TAAR8, DUOX2, CASS4, NEU4, SEMA4C, OLIG3, STMN2, GFRA1, EPHX1, MRI1, NTF4, NOTCH4, ADCY5, IGKV1-17, RNF11, ORMDL3, IL13, ARL2BP,
UGT2A3, LYZ, IYD, MKS1, ELAVL3, FLII, KRT8, MC1R, ALB, GCLC, SEMA4B, TIMP1, ADIPOR1, MEA1, DMBX1, TIMP2, ADCY1, ARTN, BIN3, DNMT3A, ADCY9, CASP9, IL6, KCNN2, CD46,
ACP2, CELSR2, SLC4A9, RNF25, PHIP, NQO1, SYNPR, SLC15A3, CELA3B, TRPV2, MAPK3, RBP2, PAX9, TBR1, NTN1, PITPNM1, CXCL6, ROBO1, CA14, BTNL2, FAF1, NSMF, MPDZ, SOX2, KIF17,
PLXNB2, GNAQ, GAD2, KIF3B, TAC4, PLXNA3, TOM1, TUBB2A, KCNN3, CELSR1, RGS2, NPR2, HACD1, SCN8A, MAP6, CNGB3, HBG2, PHYH, LIFR, HOMER2, TUBB, BACE1, PANX1, HCN4, DARS1,
CDH8, PLXNA4, NRG2, PLXNA1, SEMA4A, CAV2, PIK3CG, KIF1A, EPHB2, YWHAH, PANX2, HCN1, ADRB2, UAP1, XPR1, PLEK, SPRY4, GCAT, GABBR1, IFT88, EMILIN1, OLFM4, DVL3, LMO1, ATP7A,
PLCD1, RCOR1, GJC1, SLC8A1, DPYSL3, DGCR8, BAX, SCN3A, HPCA, ITPR3, NRXN1, CNTN6, ROBO3, PTPRN, KCNC4, TRO, NUCB2, SOX10, GRB2, TRPC1, BMP4

Gene set: olfactory epithelium
Pseudostratified epithelium lining the olfactory region of the nasal cavity, and containing the receptors for the sense of smell. (BRENDA Tissue and Enzyme Source Ontology, BTO_0000108)
